Organism: Rattus norvegicus
Source: Gene Ontology annotations
Aspect: biological process
Evidence codes: IBA biological aspect of ancestor; IEA electronic annotation; ISO sequence orthology

Genes annotated directly (4):
- Ccr6 (C-C motif chemokine receptor 6): involved in, IEA; ISO
- Enpp1 (ectonucleotide pyrophosphatase/phosphodiesterase 1): involved in, ISO
- Gata3 (GATA binding protein 3): involved in, ISO
- Tbx21 (T-box transcription factor 21): involved in, IBA; IEA; ISO

Genes annotated directly: acts upstream of or within, ISO (4):
Gba1, Spns2, Abcc1, Ggt5

Further genes annotated to more specific terms (49):
Np4, Gpr15, Cxcl12, Ext1, Cxcl11, Cxcl13, Gpr15lg, Cxcl10, Cadm1, Ccl20, Ccl2, Wnk1, Hsd3b7, Slc12a2, Ccl3, Plec, S1pr1, Myo1g, Gnai1, Itgal, Nedd9, Fut4, Xcl1, Msmp, Cxcl17,
F11r, Ch25h, Lrp12, Cyp7b1, Ccl5, Itgb7, Crkl, Artn, Cklf, Cxcr3, Fut7, Itga4, Icam1, Cxcl16, Cd99, Cx3cl1, Adam8, Gpr25, Ccr2, Gas6, Msn, Gpr183, Crk, Crtam

GO term: lymphocyte migration
The movement of a lymphocyte within or between different tissues and organs of the body.
Identifier: GO:0072676
Parent terms: is a mononuclear cell migration
Child terms with annotated genes: lymphocyte chemotaxis (26); T cell migration (29); lymphocyte migration into lymphoid organs (10)
